paraferritin complex
Homo sapiens, Gene Ontology annotations

A cytoplasmic protein complex that contains integrin, mobilferrin and a flavin monooxygenase, is capable of reducing Fe(III) to Fe(II) utilizing NADPH, and is involved in iron transport. Fe(II) is required in the cell as the substrate for ferrochelatase in the synthesis of heme.

Identifier: GO:0070826
Parent terms: is a protein-containing complex; part of cytoplasm
Aspect: cellular component
Evidence codes: IDA direct assay

Genes annotated directly (1):
- SLC11A2 (solute carrier family 11 member 2): part of, IDA PMID:11842004
